# septation initiation network signaling from both mitotic spindle pole bodies

Organism: Schizosaccharomyces pombe
Source: PomBase single-locus phenotype annotations

A cellular process phenotype observed in the vegetative growth phase of the life cycle in which septation initiation network signaling takes place at both mitotic spindle pole bodies. Normally, SIN signaling occurs only at the new SPB.

Genes whose perturbation gives this phenotype (1):
- fin1 (NIMA-like serine/threonine protein kinase Fin1): fin1-A5 (amino_acid_mutation, Not assayed or wild type, microscopy) PMID:15132994

Identifier: FYPO:0007570
Synonyms: abnormal septation initiation network signaling from both mitotic spindle pole bodies; septation initiation network signaling from both mitotic SPBs; septation initiation network signaling from both mitotic spindle pole bodies during vegetative growth; septation initiation network signaling from old and new mitotic SPBs; septation initiation network signaling from old and new mitotic spindle pole bodies; septation initiation network signalling from both mitotic spindle pole bodies
Parent terms: is a abnormal septation initiation network signaling
